Relations of Homo sapiens IHH in curated interaction databases, through Pathway Commons

IHH interacts with BOC (IntAct) [PMID 20519495]; CDON (IntAct) [PMID 20519495]; HHIP (IntAct/HPRD) [PMID 10050855, 11435703, 19561609]; PTCH1 (HPRD) [PMID 9811851]; PTCH2 (HPRD) [PMID 9811851]; RHOD (IntAct/BioGRID) [PMID 21988832].